meninges sarcoma
Homo sapiens, Rat Genome Database disease ontology annotations

Identifier: DOID:7614
Synonyms: meningeal sarcoma; sarcoma of meninges
Parent terms: is a central nervous system sarcoma; is a meningioma
Evidence codes: ISO sequence orthology

Genes annotated directly (1):
- TP53 (tumor protein p53): ISO PMID:27528400
